Structure: lymphatic vessel endothelium
Species: Mus musculus
Database: Alliance of Genome Resources curated wild-type expression
Identifier: EMAPA:35533
Parent terms: is a cardiovascular system endothelium; part of lymphatic vessel; part of lymphatic vessel tunica intima
Aspect: anatomical structure

Genes expressed here (14):
- Angpt2 (angiopoietin 2): (TS24, immunohistochemistry) PMID:18836739; (TS27, immunohistochemistry) PMID:18836739; 1 more
- Ehd2 (EH-domain containing 2): (TS28, immunohistochemistry) PMID:31600286
- Flt4 (FMS-like tyrosine kinase 4): (TS28, immunohistochemistry) PMID:19233265; (TS26, immunohistochemistry) PMID:31083674; 3 more
- Gata2 (GATA binding protein 2): (TS27, knock-in reporter) PMID:17395646
- Ifit1 (interferon-induced protein with tetratricopeptide repeats 1): (TS26, RNA in situ) PMID:31083674; (TS24, RNA in situ) PMID:31083674
- Il7 (interleukin 7): (TS28, knock-in reporter) PMID:22786774
- Lyve1 (lymphatic vessel endothelial hyaluronan receptor 1): (TS23, immunohistochemistry) PMID:20525685; (TS23, immunohistochemistry) PMID:31112709; 13 more
- Nfatc1 (nuclear factor of activated T cells, cytoplasmic, calcineurin dependent 1): (TS28, immunohistochemistry) PMID:19233265
- Nrp2 (neuropilin 2): (TS25, knock-in reporter) PMID:26319580; (TS22, immunohistochemistry) PMID:34174014
- Pdpn (podoplanin): (TS28, immunohistochemistry) PMID:17628549; (TS26, immunohistochemistry) PMID:31083674; 2 more
- Pecam1 (platelet/endothelial cell adhesion molecule 1): (TS27, immunohistochemistry) PMID:18836739; (TS23, immunohistochemistry) PMID:31112709; 8 more
- Plxna1 (plexin A1): (TS24, immunohistochemistry) PMID:26319580
- Prox1 (prospero homeobox 1): (TS23, immunohistochemistry) PMID:31112709; (TS27, immunohistochemistry) PMID:18836739; 12 more
- Tek (TEK receptor tyrosine kinase): (TS22, immunohistochemistry) PMID:18836739
